Organism: Homo sapiens
Source: miEAA, miRTarBase mature

microRNAs (10):
hsa-miR-101-3p, hsa-miR-141-5p, hsa-miR-26b-5p, hsa-miR-4436b-5p, hsa-miR-4477a, hsa-miR-4645-3p, hsa-miR-4762-5p, hsa-miR-548u, hsa-miR-6509-3p, hsa-miR-7161-5p

microRNA set: UGT2A1
